Transcription factor: ZIC3 (Zic family zinc finger 3)
Species: Homo sapiens
Database: ChEA3 tissue library, all tissues
Content: genes co-expressed with the factor in samples of this tissue

Co-expressed genes (300):
LRRN1, VRTN, FZD7, IL17RD, LIN28A, TRIM71, GPC4, CRIPTO, SLC16A1, SEMA6A, C13orf42, CCNG1, L1TD1, DNMT3B, PODXL, PRDM14, ZSCAN10, SLC7A3, ZIC5, PHC1, CLDN6, TSPAN6, SEPHS1, POU5F1, ZFP42,
LRRK1, ZIC2, SALL2, CACHD1, HNRNPA1, ABHD12B, BOC, RBPMS2, USP44, GULP1, HMGB3, SINHCAF, HHLA1, CRIPTO3, CD24, MAGEB17, CDH2, ZNF423, RCOR2, FGFR1, SRP9, HES3, RBBP4, IGF2BP3, FZD3,
AP1S2, CECR2, VANGL2, SNRPN, LIN28B, CER1, NLGN4X, CNTNAP2, CNMD, IGF2BP1, PSAT1, NR6A1, BMPR1A, PAICS, HDAC2, ADGRL2, CYP2S1, TMEFF1, NPM1, MYH10, IDH1, ANOS1, HNRNPA2B1, RP3-525L6.2, TEAD2,
NASP, CYP26A1, CHD7, OTX2, UGP2, GPR176, TET1, PRPF40A, ACAT2, AASS, TERF1, G3BP1, BEX3, ST6GALNAC3, CNN3, LDHB, MFAP2, APELA, ARID3B, XRCC5, AKIRIN1, JARID2, MOB4, H2AZ1, NIPSNAP1,
HAS2, ZNF214, NAP1L1, SUMO2, RRAS2, CSRP2, MAD2L2, TCEAL8, GRPR, PTBP2, LAPTM4B, SALL4, TENM3, WNT3, PPAT, TENT5B, TCEAL9, RCN2, MSH2, SSB, SALL1, KLHL23, RP11-255H23.2, PTPRG, FBN3,
SLC39A10, PHC1P1, ENAH, NUDT15, IGFBPL1, EPHA1, VASH2, FRAS1, ZNF770, MEGF10, SP8, HNRNPC, SMS, TCF7L1, NLN, QSER1, TRIM24, PLA2G3, ARMCX2, STARD4, PSIP1, RP11-240B13.2, ZIC4, RPS12P31, ZIC1,
GLI2, BTBD17, CENPE, HSD17B4, SUMO1, PAX3, HSPD1, BCAT1, SMARCC1, MTA3, EPHB1, RBMX, DPPA4, SDK2, NKX1-2, ZNF521, NANOG, CXADR, LOC102724560, RASL11B, SQLE, NAALAD2, DLK1, SC5D, WDHD1,
CA14, MDK, CBX2, RNASEH1P1, NUP54, HMGN3, RPL39L, BNIP3, IGFBP2, SLC25A13, FNBP1L, OSTC, YWHAE, MACROH2A2, SMARCA5, MEST, FDFT1, TTK, RP11-216N14.5, GLI3, IPO5, PSMB5, NAA15, TMEM167A, SPRY1,
ZNF281, HSP90AB1, AC026954.6, NONO, HAUS1, KIF20B, ZNF260, ACVR2B, EPHA6, HACD3, TDRP, RHOBTB3, SCGB3A2, EIF4E, SET, TGIF1, PTGES3, C18orf54, HNRNPDL, KDM5B, STK26, RND2, FKBP3, SLIT2, PCYT1B,
RAN, MSMO1, GINS1, CCDC160, NKAIN1, MAD2L1, G2E3, MID1, ADH5, SMC3, TUBB, RP11-231E6.3, CTD-2311M21.2, MRPL22, ZNF730, PDHB, CBX5, HAUS6, NODAL, EGLN1P1, ZNF121, CBX1, CLN8, MTND1P3, DUSP6,
JADE1, NAE1, POLR3G, NXN, HMGCS1, GJA1, KNOP1, G3BP2, SALL3, PLCH1, CTD-2561J22.2, AK4, BCL9, RCC2, ZNF134, ZNF738, CTNNB1, ZWILCH, FIGN, HMGCR, HIP1, WNK3, ZNF649, PGK1, TMEM98,
RDX, TMTC3, PSMA2, ZNF532, AUTS2, UBE2V2, MIS18A, NES, LARP7, SRP14, PFN2, ZNF391, MORF4L1, DPYSL3, ATXN10, GLDC, ZNF286A, BEND3, BUB1B, DCAF13, TCF7L2, HMGB1, KDM1A, RCN1, BMPER
